# L-glutamate uniporter activity (GO:0140788)

Organism: Mus musculus
Source: miEAA, GO Annotations indirect mature

microRNAs (21):
- mmu-miR-301b-3p
- mmu-miR-331-3p
- mmu-miR-467b-5p
- mmu-miR-129-5p
- mmu-miR-712-5p
- mmu-miR-136-5p
- mmu-miR-129-2-3p
- mmu-miR-1306-5p
- mmu-miR-1896
- mmu-miR-362-3p
- mmu-miR-17-5p
- mmu-miR-3085-3p
- mmu-miR-3470a
- mmu-miR-425-5p
- mmu-miR-3064-5p
- mmu-miR-324-3p
- mmu-miR-129-1-3p
- mmu-miR-1199-5p
- mmu-miR-202-5p
- mmu-miR-19b-3p
- mmu-miR-329-3p
